Organism: Homo sapiens
Source: Probes & Drugs

Targets (6):
- LMNA (lamin A/C): biochemical pActivity 4.8
- LEF: biochemical pActivity 5.0
- FTL (ferritin light chain): biochemical pActivity 4.55
- HTT (huntingtin): biochemical pActivity 4.95
- ALDH1A1 (aldehyde dehydrogenase 1 family member A1): biochemical pActivity 4.4
- TSHR (thyroid stimulating hormone receptor): biochemical pActivity 4.9

Compound: WAY-297779
